# cell proliferation involved in heart valve development

Organism: Bos taurus
Source: Gene Ontology annotations
Aspect: biological process
Evidence codes: IEA electronic annotation

Any cell proliferation that is involved in heart valve development.

Genes annotated directly (1):
- TWIST1 (twist family bHLH transcription factor 1): involved in, IEA

Identifier: GO:2000793
Synonyms: cell proliferation of cardiac valve development; cell proliferation of heart valve development
Parent terms: is a cell population proliferation; part of heart valve development
